# argR-2 iModulon

Organism: Salmonella enterica Typhimurium LT2
Source: iModulonDB, dataset core
Method: independent component analysis of an RNA expression compendium
Expression variance explained: 0.47%

Member genes:
- carA (STM0066): carbamoyl-phosphate synthetase, glutamine-hydrolysing small subunit [Nucleotide transport and metabolism]
- ybgH (STM0710): putative POT family transport protein [Intracellular trafficking, secretion, and vesicular transport]
- artJ (STM0887): arginine 3rd transport system [Amino acid transport and metabolism]
- argA (STM2992): N-alpha-acetylglutamate synthase [Amino acid transport and metabolism]
- argG (STM3290): argininosuccinate synthetase [Nucleotide transport and metabolism]
- argD (STM3468): acetylornithine transaminase [Amino acid transport and metabolism]
- argC (STM4121): N-acetyl-gamma-glutamylphosphate reductase [Amino acid transport and metabolism]
- argB (STM4122): acetylglutamate kinase [Nucleotide transport and metabolism]
- argH (STM4123): argininosuccinate lyase [Amino acid transport and metabolism]
- argI (STM4469): ornithine carbamoyltransferase 1 [Amino acid transport and metabolism]

Regulator: argR
Category: Uncharacterized
Overlap with the known regulon: precision 9%, recall 100%
